Disease: epidermodysplasia verruciformis, susceptibility to, 4
Species: Homo sapiens
Database: GenCC gene-disease validity submissions
Identifier: MONDO:0032666

Genes (1):
- RHOH (ras homolog family member H): limited (autosomal recessive, Ambry Genetics); moderate (autosomal recessive, ClinGen) PMID:11809807 PMID:17028588; strong (autosomal recessive, Labcorp Genetics (formerly Invitae)) PMID:22850876; limited (autosomal recessive, G2P); 1 more
